Organism: Homo sapiens
Source: GeneSigDB
Tissue: Viral
Study organism: Human
Platform: affy_U133A_2
Source paper: PMID 16254373, Table31

Genes (18):
- AKR1B10 (aldo-keto reductase family 1 member B10)
- CLASRP (CLK4 associating serine/arginine rich protein)
- IFI27 (interferon alpha inducible protein 27)
- IFI6 (interferon alpha inducible protein 6)
- IFIH1 (interferon induced with helicase C domain 1)
- IFIT1 (interferon induced protein with tetratricopeptide repeats 1)
- IFITM1 (interferon induced transmembrane protein 1)
- IRF9 (interferon regulatory factor 9)
- ISG15 (ISG15 ubiquitin like modifier)
- MVP (major vault protein)
- OAS1 (2'-5'-oligoadenylate synthetase 1)
- PARP9 (poly(ADP-ribose) polymerase family member 9)
- PLSCR1 (phospholipid scramblase 1)
- PPM1B (protein phosphatase, Mg2+/Mn2+ dependent 1B)
- SLC25A6 (solute carrier family 25 member 6)
- STAT1 (signal transducer and activator of transcription 1)
- SYTL2 (synaptotagmin like 2)
- UBE2L6 (ubiquitin conjugating enzyme E2 L6)

Signature: Viral_Guo05_21genes
TABLE 3. The common genes down-regulated by siRNA-1 and siRNA-7 in HepG2.2.15 *genes were classified into two categories. **change magnitude was <2; these genes could be considered as exhibiting no change.
